ALPK3 (alpha kinase 3)
Homo sapiens, KEA3, HIPPIE library

Content: binding partners from HIPPIE

Interacting proteins (7):
- RPS11 (ribosomal protein S11)
- HMGN2 (high mobility group nucleosomal binding domain 2)
- SRPRB (SRP receptor subunit beta)
- PSMD1 (proteasome 26S subunit, non-ATPase 1)
- MYC (MYC proto-oncogene, bHLH transcription factor)
- H1-0 (H1.0 linker histone)
- HNRNPA1 (heterogeneous nuclear ribonucleoprotein A1)
